# chrysin

Organism: Homo sapiens
Source: DSigDB
Evidence: ChEMBL activity

Targets (11):
- CYP2C19 (cytochrome P450 family 2 subfamily C member 19): AC50 794.33 nM; Potency 794.3 nM
- ALDH1A1 (aldehyde dehydrogenase 1 family member A1): Potency 8912.5 nM
- NR3C1 (nuclear receptor subfamily 3 group C member 1)
- CYP3A4 (cytochrome P450 family 3 subfamily A member 4): Potency 2511.9 nM; Potency 7943.3 nM
- SMN1; SMN2: Potency 3981.1 nM
- AR (androgen receptor)
- CYP1B1 (cytochrome P450 family 1 subfamily B member 1)
- CYBB (cytochrome b-245 beta chain)
- CYP1A2 (cytochrome P450 family 1 subfamily A member 2): AC50 19.95 nM
- HIF1A (hypoxia inducible factor 1 subunit alpha): Potency 6309.6 nM
- TYR (tyrosinase)
